# regulation of production of molecular mediator of immune response

Organism: Xenopus tropicalis
Source: Gene Ontology annotations
Aspect: biological process
Evidence codes: IEA electronic annotation

Any process that modulates the frequency, rate, or extent of the production of molecular mediator of immune response.

Genes annotated directly (1):
- traf2 (TNF receptor associated factor 2): acts upstream of or within, IEA

Further genes annotated to more specific terms (4):
hmces, sash3, tnfrsf14, tp53bp1

Identifier: GO:0002700
Parent terms: is a regulation of immune effector process; is a regulation of gene expression
Regulates: regulates production of molecular mediator of immune response
Child terms with annotated genes: regulation of immunoglobulin production (3); positive regulation of production of molecular mediator of immune response (4); regulation of cytokine production involved in immune response (1)
